Pathway: ROS and RNS production in phagocytes
Species: Rattus norvegicus
Database: Reactome, Enrichment Map gene sets
Identifier: R-RNO-1222556.1
Note: members projected from human orthologs

Genes (35):
- Atp6v0a1 (ATPase H+ transporting V0 subunit a1)
- Atp6v0a4 (ATPase H+ transporting V0 subunit a4)
- Atp6v0b (ATPase H+ transporting V0 subunit B)
- Atp6v0c (ATPase H+ transporting V0 subunit C)
- Atp6v0d1 (ATPase H+ transporting V0 subunit D1)
- Atp6v0d2 (ATPase H+ transporting V0 subunit D2)
- Atp6v0e1 (ATPase H+ transporting V0 subunit e1)
- Atp6v0e2 (ATPase, H+ transporting V0 subunit e2)
- Atp6v1a (ATPase H+ transporting V1 subunit A)
- Atp6v1b1 (ATPase H+ transporting V1 subunit B1)
- Atp6v1b2 (ATPase H+ transporting V1 subunit B2)
- Atp6v1c1 (ATPase H+ transporting V1 subunit C1)
- Atp6v1c2 (ATPase H+ transporting V1 subunit C2)
- Atp6v1d (ATPase H+ transporting V1 subunit D)
- Atp6v1e1 (ATPase H+ transporting V1 subunit E1)
- Atp6v1e2 (ATPase H+ transporting V1 subunit E2)
- Atp6v1f (ATPase H+ transporting V1 subunit F)
- Atp6v1g1 (ATPase H+ transporting V1 subunit G1)
- Atp6v1g2 (ATPase H+ transporting V1 subunit G2)
- Atp6v1g3 (ATPase H+ transporting V1 subunit G3)
- Atp6v1h (ATPase H+ transporting V1 subunit H)
- Cyba (cytochrome b-245 alpha chain)
- Cybb (cytochrome b-245 beta chain)
- Hvcn1 (hydrogen voltage-gated channel 1)
- Lpo (lactoperoxidase)
- Mpo (myeloperoxidase)
- Ncf1 (neutrophil cytosolic factor 1)
- Ncf2 (neutrophil cytosolic factor 2)
- Ncf4 (neutrophil cytosolic factor 4)
- Nos1 (nitric oxide synthase 1)
- Nos2 (nitric oxide synthase 2)
- Nos3 (nitric oxide synthase 3)
- Rac2 (Rac family small GTPase 2)
- Slc11a1 (solute carrier family 11 member 1)
- Tcirg1 (T-cell immune regulator 1, ATPase H+ transporting V0 subunit A3)
